Organism: Homo sapiens
Source: Enrichr library Rummagene signatures
Set type: gene sets mined from supplementary tables of open-access papers
Resource: https://rummagene.com/

Labelled up (994):
AAAS, AATF, ABCF1, ACBD3, ACIN1, ACP1, ACTL6A, ACTL6B, ADA, ADAR, ADNP, ADRM1, ADSL, AGPS, AHCY, AHSA1, AIFM1, AK2, AKAP13, AKAP8L, AKAP9, ALDH18A1, ANKRD17, ANP32A, ANP32B,
ANP32CP, ANP32E, APEX1, API5, ARCN1, ARF4, ARHGEF2, ARID1A, ARID4B, ARMC8, ASH2L, ASNS, ATAD3A, ATAD3B, ATAD3C, ATF7IP, ATG9A, ATP6V1G1, ATXN10, ATXN2L, BAG6, BCAP31, BCAS2, BCAT1, BCCIP,
BCL10, BCLAF1, BICD2, BID, BLMH, BOP1, BPHL, BPNT2, BRD2, BRD3, BRD4, BRD7, BRD8, BRD9, BUB3, BUD31, BZW1, BZW2, C1QBP, CACYBP, CAD, CALD1, CALR, CALU, CAND1,
CARM1, CASP3, CBX1, CBX3, CBX5, CBX8, CCDC86, CCNK, CCT2, CCT3, CCT4, CCT5, CCT6A, CCT7, CCT8, CD2BP2, CD93, CDC27, CDC34, CDC37, CDC40, CDC5L, CDK12, CDK2, CDK6,
CELF1, CELF2, CEP170, CEP43, CFDP1, CHD3, CHD4, CHERP, CHMP1A, CHORDC1, CIAPIN1, CLASRP, CLGN, CLPP, CNOT1, CNOT3, CNOT7, CNOT9, CNPY2, COG2, COIL, COL18A1, COL4A2, COL5A1, COL6A1,
COLGALT1, COPB1, COPB2, COPE, COPS7B, COPZ1, CPNE1, CPOX, CPSF1, CPSF4, CPSF6, CREB1, CS, CSE1L, CSNK2B, CSTF1, CSTF2, CSTF2T, CSTF3, CTBP1, CTBP2, CTNNBL1, CTPS1, CTR9, CUL4B,
CYCS, DARS2, DAZAP1, DBN1, DCTPP1, DDB1, DDX17, DDX21, DDX23, DDX27, DDX39A, DDX41, DDX42, DDX46, DDX5, DEK, DHX15, DHX16, DHX8, DHX9, DIABLO, DIAPH1, DKC1, DNAJA1, DNAJA3,
DNAJC10, DNAJC17, DNAJC7, DNAJC8, DR1, DRAP1, DRG1, DSN1, DTYMK, DUSP12, DUT, DYNC1LI1, DYRK1A, EBNA1BP2, ECI2, ECPAS, EDC4, EDF1, EEF1A1, EEF1A1P5, EEF1D, EEF1G, EEF2, EFEMP1, EFL1,
EGFR, EHMT1, EHMT2, EIF1AX, EIF1AY, EIF2B1, EIF2B2, EIF2B3, EIF2S1, EIF2S2, EIF2S3, EIF2S3B, EIF3A, EIF3B, EIF3E, EIF3F, EIF3H, EIF3I, EIF3L, EIF3M, EIF4A1, EIF4A3, EIF4B, EIF4E, EIF4G1,
EIF5A, EIF5AL1, EIF5B, EIF6, ELAVL1, ELOB, ELP1, EMC8, EMG1, EML4, ENAH, ENSA, EPHB2, EPRS1, ERH, ERO1A, ERP29, ERP44, ESS2, EWSR1, EXOSC2, EXOSC4, EXOSC5, EXOSC7, EXOSC8,
EXOSC9, FAF1, FAF2, FAM3C, FAM50A, FASN, FASTKD4, FBL, FEN1, FH, FIP1L1, FKBP4, FKBP5, FMR1, FN1, FNBP4, FRG1, FSCN1, FTO, FTSJ3, FUBP1, FUBP3, FUS, FXR1, FXR2,
G3BP1, GABPA, GALNT2, GANAB, GATAD2A, GCN1, GET3, GFPT1, GGH, GID8, GIGYF2, GLRX3, GMEB1, GMPS, GNE, GNL3, GNPAT, GOLGA1, GOLGA2, GOLGA3, GPC1, GPKOW, GPR107, GPX7, GRPEL1,
GRWD1, GSPT1, GSPT2, GTF2B, GTF2F1, GTF2F2, GTF2I, GTF3C2, GTF3C4, GUSB, H1-5, H2AZ2, HAT1, HCFC1, HDAC1, HDAC2, HDGF, HMBS, HMGB2, HMGB3, HMGN1, HNRNPA0, HNRNPA1, HNRNPA1L2, HNRNPA1L3,
HNRNPA2B1, HNRNPAB, HNRNPC, HNRNPCL1, HNRNPCL2, HNRNPCL4, HNRNPD, HNRNPDL, HNRNPF, HNRNPH1, HNRNPH2, HNRNPH3, HNRNPK, HNRNPL, HNRNPM, HNRNPR, HNRNPU, HNRNPUL1, HSD17B10, HSP90AA1, HSP90AA4P, HSP90AB1, HSP90AB3P, HSP90B1, HSP90B2P,
HSPA14, HSPA5, HSPA9, HSPD1, HSPE1, HSPH1, HTATSF1, HUWE1, HYOU1, HYPK, IARS1, IDE, IGF2BP3, IGF2R, IGFBP2, IGFBP5, IK, ILF2, ILF3, ILKAP, IMPDH2, INTS13, INTS9, IPO4, IPO5,
IPO9, IQGAP2, IVNS1ABP, KARS1, KCTD15, KDM1A, KDM3B, KHDRBS1, KHSRP, KPNA2, KPNA3, KPNA4, KPNB1, KRI1, LAMA4, LAMB1, LAMC1, LARP7, LAS1L, LETM1, LIG1, LIG3, LIMA1, LMAN2, LMNB1,
LONP1, LPCAT1, LRPPRC, LRRC59, LSG1, LSM1, LSM14B, LSM2, LSM3, LSM4, LSM6, LSM7, LSM8, LUC7L, LUC7L3, LYPLA1, LYPLA2, MAD1L1, MAD2L1, MAEA, MAGED1, MANF, MAPK7, MAPRE1, MATN2,
MATR3, MCM2, MCM3, MCM4, MCM5, MCM6, MCM7, MDH2, MED16, MED20, MED4, MEX3D, MINPP1, MLLT1, MMP14, MPHOSPH10, MPO, MRE11, MRPL12, MRPL15, MRPL39, MRPL44, MRPL46, MRPS10, MRPS22,
MRTO4, MSH2, MSH6, MSI1, MTA1, MTA2, MYDGF, MYG1, MYH10, MYL6B, MYO1B, NAA11, NAA15, NAA50, NAB2, NANS, NAP1L1, NAP1L4, NASP, NBN, NCAPD2, NCBP1, NCBP2, NCBP2L, NCBP3,
NCS1, NDUFAF3, NDUFAF4, NELFA, NELFCD, NELFE, NFIB, NFIX, NFYB, NID1, NIP7, NKIRAS2, NLE1, NNMT, NOC2L, NOL11, NOLC1, NONO, NOP10, NOSIP, NPLOC4, NPM1, NPM3, NRBP1, NRDC,
NRF1, NSDHL, NSFL1C, NT5DC2, NUBP1, NUCB1, NUCB2, NUCKS1, NUCLEOLIN, NUDC, NUDT1, NUDT21, NUMA1, NUP107, NUP133, NUP153, NUP155, NUP160, NUP188, NUP205, NUP214, NUP37, NUP43, NUP50, NUP54,
NUP62, NUP88, NUP93, NUP98, NXF1, NXN, ORC3, OSBPL8, P3H1, P4HA1, P4HA2, P4HB, PA2G4, PABPC1, PABPC3, PABPC4, PAF1, PAFAH1B3, PAICS, PAIP1, PAK2, PAPOLA, PARN, PARP1, PBX1,
PCBP1, PCBP2, PCBP3, PCBP4, PCNA, PCNP, PDAP1, PDCD5, PDCL3, PDIA4, PDIA5, PDIA6, PDLIM1, PDS5A, PELP1, PFAS, PFDN2, PFDN4, PFDN5, PHACTR4, PHB1, PIN4, PITRM1, PLIN2, PLOD1,
PLOD3, PMF1, PMF1-BGLAP, PMM2, PMPCA, PMPCB, PNISR, PNKP, PNN, POLD2, POLE3, POLR2A, POLR2B, POLR2C, POLR2E, POLR2G, PPA1, PPAT, PPIB, PPIC, PPIE, PPIG, PPM1G, PPME1, PPP1R14B,
PPP1R8, PPP4R1, PPP5C, PPP6R3, PPWD1, PRCC, PRG4, PRKCSH, PRKDC, PRKRIP1, PRMT1, PRP4K, PRPF19, PRPF3, PRPF31, PRPF38B, PRPF4, PRPF40A, PRPF6, PRPF8, PRRC2C, PSMA1, PSMA2, PSMA3, PSMA4,
PSMA5, PSMA6, PSMA7, PSMB1, PSMB2, PSMB4, PSMB5, PSMB6, PSMB7, PSMC1, PSMC2, PSMC3, PSMC4, PSMC5, PSMC6, PSMD1, PSMD11, PSMD12, PSMD13, PSMD14, PSMD2, PSMD3, PSMD6, PSMD7, PSMD8,
PSME3, PSMG1, PTBP1, PTBP3, PTGES3, PTK7, PTMA, PTMS, PTPRF, PUF60, PUM1, PUM2, PUS7, PXDN, PYCR1, QRICH1, RAB3GAP1, RAB3GAP2, RACK1, RAD21, RAD23A, RAD23B, RAD50, RAE1, RAI14,
RALY, RAN, RANBP1, RANBP2, RANBP3, RANBP9, RANGAP1, RARS1, RBBP4, RBBP5, RBBP6, RBBP7, RBFOX2, RBM10, RBM12, RBM12B, RBM14, RBM14-RBM4, RBM22, RBM25, RBM39, RBM42, RBM4B, RBM5, RBM6,
RBMX, RBPJ, RCN1, RCN2, RCOR1, RCOR3, RECQL, RFC2, RFC3, RFC4, RFC5, RNASEH2A, RNF113A, RNF40, RNMT, RNPS1, RO60, RPA1, RPA2, RPA3, RPAP3, RPL11, RPL12, RPL14, RPL9,
RPLP0, RPLP0P6, RPLP1, RPLP2, RPN1, RPP30, RPP40, RPRD1A, RPRD2, RPS10, RPS2, RPS20, RPS21, RPS28, RPS3, RPS5, RRM1, RRP9, RSF1, RSL1D1, RSRC1, RSRC2, RTF1, RUVBL1, RUVBL2,
S100A9, SAE1, SAFB, SAFB2, SAP18, SAP30, SAP30BP, SART1, SART3, SCAF4, SCAF8, SDF2, SEC11A, SEC13, SEC16A, SEC24C, SEC63, SEPHS1, SERPINH1, SET, SETDB1, SETSIP, SF1, SF3A1, SF3A2,
SF3A3, SF3B1, SF3B2, SF3B3, SF3B4, SFPQ, SFSWAP, SGF29, SGTA, SHMT2, SLC16A1, SLC16A3, SLC2A1, SLIRP, SLTM, SMAD4, SMARCA4, SMARCA5, SMARCB1, SMARCC1, SMARCC2, SMARCD1, SMARCE1, SMC1A, SMC2,
SMC3, SMC4, SMCHD1, SMS, SNRNP200, SNRNP40, SNRNP70, SNRPA, SNRPA1, SNRPB, SNRPB2, SNRPC, SNRPD1, SNRPD2, SNRPD3, SNRPE, SNRPF, SNRPG, SNRPGP15, SNU13, SON, SOX9, SPIN1, SPP1, SREK1,
SRM, SRP14, SRP72, SRP9, SRPK1, SRPK2, SRPRA, SRRM1, SRRM2, SRRT, SRSF1, SRSF11, SRSF2, SRSF3, SRSF4, SRSF5, SRSF6, SRSF7, SRSF9, SSB, SSBP1, SSRP1, STAG1, STAG2, STAU1,
STAU2, STIP1, STMN1, STOML2, STRAP, STRN4, SUB1, SUGP1, SUMO1, SUMO2, SUPT16H, SUPT4H1, SUPT5H, SUPT6H, SYF2, SYMPK, SYNCRIP, TAF15, TAF7, TARDBP, TARS1, TBCA, TBCE, TBL1XR1, TCEA1,
TCERG1, TCF12, TCOF1, TCP1, TEAD1, TERF2, TERF2IP, TFCP2, TFG, TFRC, TGFBI, THOC6, THOC7, THOP1, THRAP3, THUMPD1, TIA1, TIAL1, TIMM44, TIMP2, TIPRL, TLE3, TM9SF4, TMED10, TMED9,
TMEM165, TMPO, TNC, TNPO3, TOMM20, TOMM40, TOMM70, TOP1, TOR1A, TOX4, TP53I11, TPP2, TPR, TRA2A, TRA2B, TRAFD1, TRAP1, TRIM24, TRIM28, TRMT61A, TSEN34, TSN, TSNAX, TTLL12, TXLNA,
TXLNG, TXN2, TXNDC5, TXNL4A, U2AF1, U2AF2, U2SURP, UAP1, UBA1, UBA2, UBAP2, UBAP2L, UBE2A, UBE2E1, UBE2G1, UBE2G2, UBE2I, UBE2K, UBE2O, UBE2Q1, UBE3A, UBFD1, UBQLN2, UBR4, UBXN7,
UFD1, UGDH, UGGT1, UPF1, URI1, USF2, USP10, USP11, USP15, USP39, USP7, USP9X, UTP14A, UTP14C, UTP15, VBP1, VCP, WAPL, WBP11, WDR12, WDR18, WDR82, WRNIP1, WTAP, XPO1,
XRCC1, XRCC4, XRCC5, XRCC6, YARS1, YBX1, YBX3, YEATS4, YTHDF2, YTHDF3, YWHAQ, ZC3H11A, ZC3H11B, ZC3H14, ZC3H15, ZC3H4, ZFR, ZMIZ1, ZNF207

Set: PMC7981264-NIHMS1666748-supplement-1666748 Supp Data9.xlsx-Terms With Genes Up Grade Glio-Symbol
Study: PMC7981264
